microRNA set: NONMMUG002440
Species: Mus musculus
Database: miEAA, NPInter precursor

microRNAs (1):
mmu-mir-21a
